resistance to oxidative stress
Schizosaccharomyces pombe, PomBase single-locus phenotype annotations

A cell phenotype observed in the vegetative growth phase of the life cycle in which cells show decreased sensitivity to oxidative stress.

Identifier: FYPO:0007161
Synonyms: increased growth during cellular response to oxidative stress; increased vegetative cell population growth during cellular response to oxidative stress; resistance to oxidative stress during vegetative growth; resistant to oxidative stress
Parent terms: is a resistance to stress during vegetative growth

Genes whose perturbation gives this phenotype (2):
- sck1 (serine/threonine protein kinase S6K family Sck1): sck1delta (deletion, microscopy) PMID:16822282
- sck2 (serine/threonine protein kinase S6K family Sck2): sck2delta (deletion, microscopy) PMID:16822282
